Gene list: GOBP_AMINOGLYCAN_BIOSYNTHETIC_PROCESS
Species: Mus musculus
Database: MSigDB 2026.2.Mm, GO biological process
Description: aminoglycan biosynthetic process
Exact source: GO:0006023

Members (40):
- B3gnt8 (UDP-GlcNAc:betaGal beta-1,3-N-acetylglucosaminyltransferase 8)
- B3galt6 (UDP-Gal:betaGal beta 1,3-galactosyltransferase, polypeptide 6)
- B3gat3 (beta-1,3-glucuronyltransferase 3)
- Pxylp1 (2-phosphoxylose phosphatase 1)
- Hs3st3a1 (heparan sulfate (glucosamine) 3-O-sulfotransferase 3A1)
- Ext1 (exostosin glycosyltransferase 1)
- Hs3st3b1 (heparan sulfate (glucosamine) 3-O-sulfotransferase 3B1)
- Has1 (hyaluronan synthase 1)
- Hexa (hexosaminidase A)
- Pdgfrb (platelet derived growth factor receptor, beta polypeptide)
- B3gnt3 (UDP-GlcNAc:betaGal beta-1,3-N-acetylglucosaminyltransferase 3)
- Ugdh (UDP-glucose dehydrogenase)
- B4galt5 (UDP-Gal:betaGlcNAc beta 1,4-galactosyltransferase, polypeptide 5)
- Smpd3 (sphingomyelin phosphodiesterase 3, neutral)
- Has2 (hyaluronan synthase 2)
- Xylt1 (xylosyltransferase 1)
- Ap2a1 (adaptor-related protein complex 2, alpha 1 subunit)
- Ccnd3 (cyclin D3)
- Il1b (interleukin 1 beta)
- Xylt2 (xylosyltransferase II)
- B3gat1 (beta-1,3-glucuronyltransferase 1)
- Cltc (clathrin heavy chain)
- Pdgfb (platelet derived growth factor subunit B)
- Nfkb1 (nuclear factor of kappa light polypeptide gene enhancer in B cells 1, p105)
- Uxs1 (UDP-glucuronate decarboxylase 1)
- B3gnt2 (UDP-GlcNAc:betaGal beta-1,3-N-acetylglucosaminyltransferase 2)
- Tgfb1 (transforming growth factor, beta 1)
- Ndst2 (N-deacetylase/N-sulfotransferase (heparan glucosaminyl) 2)
- B3gnt9 (UDP-GlcNAc:betaGal beta-1,3-N-acetylglucosaminyltransferase 9)
- B3gnt6 (UDP-GlcNAc:betaGal beta-1,3-N-acetylglucosaminyltransferase 6)
- B3gnt4 (UDP-GlcNAc:betaGal beta-1,3-N-acetylglucosaminyltransferase 4)
- Tgds (TDP-glucose 4,6-dehydratase)
- Has3 (hyaluronan synthase 3)
- B4galt7 (beta-1,4-galactosyltransferase 7)
- Egf (epidermal growth factor)
- Abcc5 (ATP-binding cassette, sub-family C member 5)
- Hs3st1 (heparan sulfate (glucosamine) 3-O-sulfotransferase 1)
- Ext2 (exostosin glycosyltransferase 2)
- Ptger4 (prostaglandin E receptor 4 (subtype EP4))
- Hs3st2 (heparan sulfate (glucosamine) 3-O-sulfotransferase 2)
